Gene set: Glucosephosphate isomerase deficiency
Species: Homo sapiens
Database: Enrichr library Rare Diseases GeneRIF ARCHS4 Predictions
Set type: genes associated with a disease
Resource: https://www.ncbi.nlm.nih.gov/gene/about-generif

Genes (200):
ABCD1, ABHD12, ACOD1, ACP5, ADORA2A, AMPD3, ANAPC2, AP5B1, AP5Z1, APH1A, ARAP1, ARHGEF11, ARHGEF2, BCL3, C1QA, C1QC, C3AR1, C5AR1, CAPG, CCL3, CCL3L3, CCR1, CCR5, CCRL2, CD14,
CD163, CD274, CD4, CD40, CD68, CEBPB, CH507-9B2.1, CHAD, CHMP4B, CLCN7, CMKLR1, CREG1, CSF1R, CTSA, CTSB, CTSD, CTSZ, CXCL3, CYBA, CYP1B1, DHX58, DMP1, DNM2, DOT1L, DPP7,
DUSP5, EFHD2, EHD1, ELF4, ELL, EMILIN2, EPOP, FBRS, FLVCR2, FOLR2, FTH1, FTL, FUCA1, GAA, GAK, GM2A, GNB2, GPR132, GPR84, GRAMD1A, GRINA, GRN, HCK, HELZ2, HEXB,
ICAM1, IER3, IFI30, IFNGR2, IL10, IL10RA, IL1B, IL1RN, IL27, INSIG1, IRAK1, IRAK2, IRF5, KCNN4, KMO, LACTB, LAMP1, LAPTM5, LGALS9, LGMN, LILRB2, LILRB4, LILRB5, LITAF, MAN2B1,
MAP2K3, MAPKAPK2, MEPE, METRNL, MGAT1, MMP19, MMP9, MOB3C, MSC, MYO9B, NECTIN2, NFKB1, NFKB2, NFKBIE, NINJ1, NIPAL4, NPC2, NPL, NUCB1, OASL, OGFR, OSCAR, OSGIN1, PDGFB, PFKFB3,
PIK3R5, PILRA, PIM3, PLAUR, PLD3, PLEKHM2, PLEKHO2, PPIF, PPP1R18, PRKCD, PSAP, PTGS2, PTPN1, RAB20, RAB35, RAB5C, RAB7B, RAPGEF1, RASL11A, RELB, RHOG, RIPK1, RNASE1, RNF19B, RP11-295K3.1,
SBNO2, SDF4, SEPTIN9, SERPINB2, SIGLEC1, SIGLEC9, SIRPA, SLAMF1, SLAMF7, SLC15A3, SLC2A6, SLC43A2, SOCS1, SOCS3, SOD2, SPHK1, SPI1, SPSB1, SQOR, SRC, SRXN1, STAB1, STAT5A, STK40, STX11,
STXBP2, TCIRG1, TGFB1, TICAM1, TLR2, TMEM127, TMEM51, TNFAIP2, TNFRSF14, TNFRSF1B, TNFSF9, TNIP1, TOM1, TPCN1, TPRA1, TRAF1, TRIM25, TRIP10, TYMP, TYROBP, UNC93B1, USF2, VASP, VSIG4, ZC3H12A
